DGIdb Drug Targets 2024
Organism: Homo sapiens
Source: Enrichr
Each entry lists protein targets of a drug or compound.

## ZSTK474
Genes: PIK3CB, PIK3CA, PTEN, PIK3CD, BRAF, JAK2, PIK3CG

## ZUCAPSAICIN
Genes: CYP2C9, ALDH1A1, CYP1A2, TRPV1, CYP3A4

